Relations of Homo sapiens ESR2 in MSigDB transcription factor motif sets, through Pathway Commons

ESR2 has its expression controlled by FOXO4; MYC; PRRX2; VSX1; ZEB1.